MP:0011049 impaired adaptive thermogenesis
Mus musculus, Enrichr library MGI Mammalian Phenotype 2017

Set type: genes associated with a phenotype

Genes (29):
Kcnab2 Cspg4 Ppargc1b Edn2 Ppargc1a Cav1 Acss1 Gpd2 Thra Ppara Cpe Acadvl Tnfrsf1a Cpt1b Agrp Il10 Adora2b Acad8 Tph2 Decr1 Ncoa3 Lep Fabp3 Acadm Runx2
Cidec Plin1 Lepr Kdm3a
